Organism: Mus musculus
Source: Alliance of Genome Resources disease annotations
Evidence codes: IEA electronic annotation

Associated genes (1):
- Slc24a4 (solute carrier family 24 (sodium/potassium/calcium exchanger), member 4): implicated via orthology, IEA based on SLC24A4 (Hsa)

Disease: amelogenesis imperfecta hypomaturation type 2A5
An amelogenesis imperfecta that has material basis in homozygous mutation in the SLC24A4 gene on chromosome 14q32.
Identifier: DOID:0110063
Synonyms: AI2A5; amelogenesis imperfecta, hypomaturation type, IIA5; amelogenesis imperfecta type IIA5; SLC24A4-RELATED DISORDER
Parent terms: is a autosomal recessive disease; is a Amelogenesis Imperfecta Hypomaturation Type
